# RHOV

Organism: Homo sapiens
Source: miEAA, NPInter mature

microRNAs (3):
hsa-miR-125b-5p, hsa-miR-193b-3p, hsa-miR-331-3p
